microRNA set: PFKM
Species: Homo sapiens
Database: miEAA, NPInter mature

microRNAs (12):
hsa-miR-134-5p hsa-miR-3118 hsa-miR-3136-5p hsa-miR-3138 hsa-miR-3160-3p hsa-miR-378c hsa-miR-383-5p hsa-miR-422a hsa-miR-520a-3p hsa-miR-525-3p hsa-miR-591 hsa-miR-6505-3p
